GO term: regulation of cell proliferation involved in tissue homeostasis
Species: Canis lupus familiaris
Database: Gene Ontology annotations
Description: Any process that modulates the frequency, rate or extent of cell proliferation resulting in the maintenance of a steady-state number of cells within a tissue.
Identifier: GO:0060784
Parent terms: is a regulation of cell population proliferation; part of homeostasis of number of cells within a tissue
Aspect: biological process
Evidence codes: ISS sequence or structural similarity

Genes annotated directly (1):
- SOX9 (SRY-box transcription factor 9): involved in, ISS
